Disease: cerebellar ataxia type 47
Species: Drosophila melanogaster
Database: Alliance of Genome Resources disease annotations
Description: An autosomal dominant cerebellar ataxia characterized by adult onset of slowly progressive cerebellar ataxia or in some cases earlier onset of ataxia accompanied by delayed motor development and short stature that has material basis in heterozygous mutation in the PUM1 gene on chromosome 1p35.2.
Identifier: DOID:0111743
Synonyms: PUM1-associated developmental disability-ataxia-seizure syndrome; SCA47; spinocerebellar ataxia 47; spinocerebellar ataxia type 47
Parent terms: is a autosomal dominant intellectual developmental disorder; is a autosomal dominant cerebellar ataxia
Evidence codes: IEA electronic annotation

Associated genes (1):
- pum (pumilio): implicated via orthology, IEA based on PUM1 (Hsa)
